Compounds and their targets, DGIdb
Organism: Homo sapiens
Each line gives the genes, then the name.

CSF1R (TTD); NTRK1 (TTD) -> PMID28270010-Compound-Figure24-a
CSF1R (agonist; GuideToPharmacology) -> IL-34
CSF1R (antibody, inhibitor; ChEMBL, GuideToPharmacology, TTD); CSF1 (TTD) -> EMACTUZUMAB
CSF1R (antibody, inhibitor; ChEMBL, GuideToPharmacology, TTD); CSF2 (TTD) -> CABIRALIZUMAB
CSF1R (antibody; GuideToPharmacology) -> AMG820
CSF1R (antibody; GuideToPharmacology) -> LY3022855
CSF1R (inhibitor; ChEMBL) -> AMG-820
CSF1R (inhibitor; ChEMBL); CSF3R (TTD) -> PLX-5622
CSF1R (inhibitor; ChEMBL); KIT (inhibitor; ChEMBL); FLT3 (inhibitor; ChEMBL) -> PEXIDARTINIB HYDROCHLORIDE
CSF1R (inhibitor; ChEMBL, GuideToPharmacology, TTD) -> ARRY-382
CSF1R (inhibitor; ChEMBL, GuideToPharmacology, TTD); FLT3 (inhibitor; GuideToPharmacology); KIT (inhibitor; GuideToPharmacology) -> EDICOTINIB
CSF1R (inhibitor; ChEMBL, TTD) -> IMC-CS4
CSF1R (inhibitor; ChEMBL, TTD) -> AXATILIMAB
CSF1R (inhibitor; GuideToPharmacology) -> AZD6495
CSF1R (inhibitor; GuideToPharmacology) -> PIMICOTINIB
CSF1R (inhibitor; GuideToPharmacology) -> COMPOUND 29 [PMID: 31934767]
CSF1R (inhibitor; GuideToPharmacology, TTD); PDGFRA (inhibitor; GuideToPharmacology); KIT (inhibitor; GuideToPharmacology) -> VIMSELTINIB
CSF2 (NCI) -> RV-GM-CSF
CSF2 (NCI) -> SURGICAL ADJUVANT
CSF2 (NCI) -> RECOMBINANT TYROSINASE-RELATED PROTEIN-2
CSF2 (NCI) -> FAMCICLOVIR
CSF2 (NCI) -> HORSE ANTI-MOUSE ANTI-LYMPHOCYTE SERUM
CSF2 (NCI) -> TRIVALENT INFLUENZA VACCINE
CSF2 (NCI); CCL5 (NCI) -> RECOMBINANT OX40 LIGAND
CSF2 (NCI); CD28 (NCI) -> INTERLEUKIN-12 GENE
CSF2 (NCI); CDKN1A (NCI) -> DIAZIQUONE
CSF2 (NCI); HMGB1 (NCI) -> MART-1 ANTIGEN
CSF2 (NCI); REG1A (NCI) -> ROQUINIMEX
CSF2 (TTD) -> Autologous melanoma cell vaccine
CSF2 (TTD) -> CDNA vaccine
CSF2 (TTD) -> KB002/003
CSF2 (TTD) -> Talminogene laherparepvec
CSF2 (TTD) -> CRETOSTIMOGENE GRENADENOREPVEC
CSF2 (TTD) -> GM-CSF-ENCODING ONCOLYTIC ADENOVIRUS CGTG-102
CSF2 (TTD); TGFB2 (TTD) -> GEMOGENOVATUCEL-T
CSF2 (TdgClinicalTrial) -> KB002
CSF2 (inhibitor; ChEMBL) -> PLONMARLIMAB
CSF2 (inhibitor; ChEMBL, TTD) -> GIMSILUMAB
CSF2 (inhibitor; ChEMBL, TTD) -> LENZILUMAB
CSF2 (inhibitor; ChEMBL, TTD, TdgClinicalTrial) -> NAMILUMAB
